Factor: ZMYND11 (zinc finger MYND-type containing 11)
Species: Homo sapiens
Database: GTRD 20.06
Method: at least one ChIP-seq meta-cluster of the factor in the promoter, -1000 to +100 bp from the transcription start site

Bound genes (63):
- ENSG00000248861
- LOC124904890 (uncharacterized LOC124904890)
- MOB4 (MOB family member 4, phocein)
- TCF3 (transcription factor 3)
- ENSG00000254333
- YAP1-DT (YAP1 divergent transcript)
- ENSG00000238045
- ARHGDIA (Rho GDP dissociation inhibitor alpha)
- YAP1 (Yes1 associated transcriptional regulator)
- NFAT5 (nuclear factor of activated T cells 5)
- ENSG00000255992
- RPL8 (ribosomal protein L8)
- CTNNA1 (catenin alpha 1)
- VANGL2 (VANGL planar cell polarity protein 2)
- PTGES2-DT (PTGES2 divergent transcript)
- MT-CYB (mitochondrially encoded cytochrome b)
- MT-TP (mitochondrially encoded tRNA proline)
- CYKILR (cyclin dependent kinase inhibitor 2A regulated lncRNA)
- MT-ND4 (mitochondrially encoded NADH dehydrogenase 4)
- NFYB (nuclear transcription factor Y subunit beta)
- CTNNA1-AS1 (CTNNA1 antisense RNA 1)
- ARL6IP5 (ARF like GTPase 6 interacting protein 5)
- ECI1 (enoyl-CoA delta isomerase 1)
- COL1A1 (collagen type I alpha 1 chain)
- STAT3 (signal transducer and activator of transcription 3)
- SMG1P3 (SMG1 pseudogene 3)
- MTND5P11 (MT-ND5 pseudogene 11)
- SRSF2 (serine and arginine rich splicing factor 2)
- SNORA17B (small nucleolar RNA, H/ACA box 17B)
- PPP1R35-AS1 (PPP1R35 antisense RNA 1)
- GTPBP3 (GTP binding protein 3, mitochondrial)
- SDK1 (sidekick cell adhesion molecule 1)
- MRPL12 (mitochondrial ribosomal protein L12)
- CDK1 (cyclin dependent kinase 1)
- CDT1 (chromatin licensing and DNA replication factor 1)
- ENSG00000200084
- JMJD8 (jumonji domain containing 8)
- ACTB (actin beta)
- SLC39A11 (solute carrier family 39 member 11)
- KAT6A (lysine acetyltransferase 6A)
- TADA1 (transcriptional adaptor 1)
- ENSG00000263963
- PTBP1 (polypyrimidine tract binding protein 1)
- HNRNPA0 (heterogeneous nuclear ribonucleoprotein A0)
- RPL13 (ribosomal protein L13)
- MFSD11 (major facilitator superfamily domain containing 11)
- B3GALT4 (beta-1,3-galactosyltransferase 4)
- MIDN (midnolin)
- AC027307.3
- ENSG00000230021
- MIR6821 (microRNA 6821)
- MTCO3P12 (MT-CO3 pseudogene 12)
- GRAMD2A (GRAM domain containing 2A)
- ENSG00000262660
- MTND1P15 (MT-ND1 pseudogene 15)
- PTGES2 (prostaglandin E synthase 2)
- ENSG00000258590
- ENSG00000188280
- MBD3 (methyl-CpG binding domain protein 3)
- MIR1538 (microRNA 1538)
- AC008735.1
- OAZ1 (ornithine decarboxylase antizyme 1)
- EEF1D (eukaryotic translation elongation factor 1 delta)
